PRDM10 (PR/SET domain 10)
Homo sapiens, ChEA3 tissue library, pancreas

Content: genes co-expressed with the factor in samples of this tissue

Co-expressed genes (300):
SYCP2L, RAD21L1, ACRV1, RP11-277P12.6, PPIHP1, RP11-637O19.3, EEF1A1P2, RP11-578F21.6, ANO4, RP5-1155K23.4, XBP1P1, VN2R3P, BRWD1P2, AC010878.3, RP11-19P22.6, KRTAP19-9P, USP9YP26, RP11-571I18.2, BOLA3P4, AC068287.1, TMT1AP1, RPL23AP64, RP11-222O23.1, RP13-539F13.2, MYL1,
RP1-276J11.3, NIFKP1, NMD3P2, RP4-560B9.6, GAPDHP45, OR10R3P, PABPC1P7, RP11-266I3.8, RP11-137P24.5, IGHVII-74-1, IGLVIVOR22-2, XXBAC-BPG34I8.3, ART1, OR1P1, DEFB105A, TARDBPP1, RP11-822E23.3, OR5BS1, OR9R1P, CTF2P, OR4A16, RP11-467I20.5, SLC9B1P3, CST8, CTBP2P1,
OR4C12, MTCO1P4, AF238380.8, TMPOP1, RP11-644F5.17, RP11-390P2.2, ACTR3BP4, BPIFB9P, RP11-143H17.1, FBP2, RPS3AP33, YBX1P7, MMP27, TRBV4-1, MARK2P15, CXADRP3, OR9N1P, SPATA31C2, HSPD1P10, OR4C50P, RP11-64K12.1, IGBP1P4, BNIP3P32, RP11-526I8.2, LA16C-306E5.1,
RP11-686D22.6, CAB39P1, RP11-1006G14.5, BNIP3P40, UBE3AP2, RP11-119H12.3, AC066692.3, RP11-96K14.1, RPL21P3, RPL32P9, RPL30P13, HTR4, CLEC6A, RP11-646J21.7, CLCA3P, OR56A7P, AC108039.3, RP11-72B4.2, OR51G1, RSPH4A, AC125232.1, LL0XNC01-240C2.1, SPINK6, RP11-21I4.2, ANP32BP2,
SCGB1D5P, AC019206.1, RP5-930J4.5, RP3-415N12.1, RP11-106M3.5, RP11-351I24.3, RP11-407P15.1, SP4, RP11-365O16.1, RP11-1109M24.7, AC055876.1, RP11-745A24.1, RP11-123C21.1, IFIT6P, RP11-331H13.1, RPS15AP5, BPIFB2, HMGN2P34, AC009091.1, DBIL5P2, HMGB1P14, SLC6A13, RP11-389C8.1, UPF3AP1, RP11-65B23.3,
PHF24, RPL21P54, RP11-1109M24.12, CES5A, RPL23AP12, RP1-228P16.7, RARRES2P11, HMGB3P20, HSPA8P15, RP13-512J5.1, RP11-447H19.1, RP11-561O4.1, CTC-412M14.5, TAF7L, COX7B2, WI2-89927D4.1, GH2, GABRR1, THUMPD1P1, RP11-111F5.6, RP11-370B6.1, RP11-606M12.1, AC243756.1, GJC3, RP11-1099M24.8,
AGGF1P8, PRR13P4, RP1-199J3.5, RUNDC3B, AC138517.4, CTD-3145H4.1, RP11-162A12.3, MEMO1P1, RP11-29O13.1, TIMM8AP1, SEPTIN14P4, TGM4, TATDN1P1, AP000619.5, RP11-753C18.8, SLC25A6P2, SUMO1P4, PGPEP1L, MYL12BP1, DUX4L37, ZNF209P, GRK7, CTD-2522E6.4, CHRNA1, ZNF603P,
ZNF473, RP11-894J14.5, C11orf91, LLFOS-48D6.2, RP11-343C2.7, ZBTB26, KRT8P30, TRIM43B, H2BW2, RP11-677O4.4, CTSLP8, PKD1L3, GPR25, RP11-267N12.2, TMEM89, DUX4L50, AADACL3, ZBED4, CR1L, SLCO6A1, RPL21P44, DUX4L35, C1GALT1P3, SLC23A1, VRK2,
RTP1, THPO, GOLGA6B, PABPC1P10, CNTNAP3P5, PCDHGB9P, POC1B-GALNT4, ELL2P1, RP11-810D13.1, KLRF1, DNAJB1P1, CHRFAM7A, NPM1P49, GLE1, RP11-479A21.1, NF1P7, SLC5A8, GPR146, POLR3A, RPSAP5, C8orf44-SGK3, MTND5P35, CTB-152G17.5, KCNN1, IQSEC3P1,
EOMES, GOLGA8IP, RP11-324H7.1, RPSAP18, ZBTB2, GHSR, RPSAP73, CBX5P1, PLSCR2, PPIAL4E, RP11-578F21.10, NKAIN3, GOLGA6C, RP11-15E18.5, C1orf105, KRTAP4-16, TSPYL6, FAM86B2, CORT, AC005336.5, CEP164P1, RP11-885B4.2, FTOP1, RP11-361M10.3, RHOQP1,
ATP8A2P3, RP11-1074O12.1, ZNF541, LRRC55, TAF9BP1, TEX29, WAPL, ADGRG3, CFAP47, NFRKB, ZNF812P, IFNA13, HCST, RP11-652G5.2, GMNC, ACTR5, CTD-2124B8.2, BRCA1, RP11-29H23.6, RP11-6B6.3, TRIM39, MRPS31P4, KRT8P47, FETUB, RP11-64D22.1,
MTND5P30, CHRAC1, RPL36P2, HMGN2P7, RPS9P1, MTM1, RP11-29H23.5, TFCP2, AC002543.2, TMPRSS11D, FRG1FP, RP1-191J18.65, POLR3F, ENPP7P11, SEPTIN14P19, DHX57, RPF2P1, RPL23AP30, AC011242.5, AF196972.4, GPR150, CCDC197, RP3-399J4.4, NF1P8, RPSAP67
